# STAT5A

Organism: Homo sapiens
Source: miEAA, miRTarBase mature

microRNAs (34):
- hsa-miR-6888-3p
- hsa-miR-593-3p
- hsa-miR-296-3p
- hsa-miR-6818-3p
- hsa-miR-6833-3p
- hsa-miR-4457
- hsa-miR-6817-3p
- hsa-miR-5589-3p
- hsa-miR-603
- hsa-miR-527
- hsa-miR-6809-3p
- hsa-miR-221-3p
- hsa-miR-1180-5p
- hsa-miR-124-3p
- hsa-miR-4753-3p
- hsa-miR-4801
- hsa-miR-6873-3p
- hsa-miR-223-3p
- hsa-miR-7110-3p
- hsa-miR-6894-3p
- hsa-miR-8485
- hsa-miR-7114-3p
- hsa-miR-4763-5p
- hsa-miR-141-3p
- hsa-miR-8080
- hsa-miR-1197
- hsa-miR-3120-5p
- hsa-miR-222-3p
- hsa-miR-518a-5p
- hsa-miR-4639-3p
- hsa-miR-4768-5p
- hsa-miR-130b-5p
- hsa-miR-6895-3p
- hsa-miR-4731-3p
